NKX2-6 (NK2 homeobox 6)
Homo sapiens, ChEA3 tissue library, liver

Content: genes co-expressed with the factor in samples of this tissue

Co-expressed genes (300):
TEX29, IGLC1, PNMA5, IGKV2-28, CTC-339O9.2, IGHG4, IGKC, VAX1, IGHG1, IGLC3, MAGEB1, CTAG2, CT55, OR10Y1P, IGLV2-14, CCL18, KISS1, NLRP5, IGLC2, IGKV3-11, IGHV3-33, SNRPD2, IGHV3-30, IGHV1-2, IGKV1-16,
RBMY2QP, LAG3, IGHV1-18, RP11-153F5.3, IGLV2-11, DDX43P3, TSPY4, IGKV5-2, OR7E19P, IGHV4-31, PLAC1, NETO1, IGHJ6, HS3ST3A1, MYH16, IGLV3-21, IGHV3-11, IGHV3-13, POLR1G, AC087499.9, IGKV1-33, RPL36A, OBP2A, IGKV2D-29, GPAT2,
XAGE1A, GAGE12F, GAGE12G, IGLV3-9, AIM2, IGKV2-30, CDCA4P2, TSPY7P, IGLV1-51, HTR3E, HAPLN3, CH17-60O17.5, ZP4, TSPY3, MAGEB2, TNFRSF8, IGKV1-17, XAGE1B, PDCL2, LCN1, MZB1, OR10AC1, FBXO46, IGLV2-8, IGHV1-24,
IGKV1-6, C20orf141, TRBV10-2, RPL41, RPL36, RP1-130L23.1, RPS16, OR13C6P, RP11-752P2.1, TSPY9, IGKV1D-39, MIPEPP2, IGLL5, IL13RA2, PLA2G2D, IL31RA, SPANXA1, SPANXA2, TXNRD2, PAGE1, BIRC7, RPS15, RPS26, CAVIN3, IGHVII-60-1,
MARCHF4, IGHV3-41, RSPO4, CXCL9, RP11-218E15.1, LUZP4, IGHV3-21, TNIP2, IL4I1, AC012512.1, IGHV1-69-2, LILRB4, TSPY10, IGKV4-1, IDO1, IGHV4-61, IGKV2OR22-4, CH17-224D4.2, SPANXD, RRAD, LVRN, IGKV1-27, CXorf49, CXorf49B, FOXR2,
C1QB, AC097463.1, HOXD11, IGHV3-20, UBA52, FAM166AP9, IFI30, POU2F2, IGHV6-1, IGKV2D-40, CH17-38B12.4, SIGLEC15, VENTXP3, IGKV2-29, CACNA2D4, RHOG, IGHV3-37, IGKV2D-30, EML2, IGKV1OR22-1, IGLV6-57, ERCC1, RP11-114H7.2, IGLV3-19, RRP12,
CTLA4, AF277315.13, C1QA, IGHJ4, IGHJ5, PDCD1, CD8A, CDC37, RPLP2, LSM7, IGLV2-28, FAM163A, FOXG1, IGHD3-16, TSPY1, CALHM6, LYAR, POU2AF1, IGKV3-20, IGHV3-53, IGKV3-15, IGKV1-5, YJU2, GTPBP4, TGFB1,
ACTBL2, RELB, RPS28, CD27, QPCTL, PODNL1, MAGEA2, AXL, IGKV1-35, EXOSC5, HLA-DRB4, FAM197Y4, SH2D2A, PFDN2, DCAF8L2, FAM197Y3, ODAD2, CXCR3, EIF3G, CCL11, FXYD5, OXGR1, FAM197Y8, MED15, IGLJ2,
NCF1C, TRAV8-1, TFPI2, MAGEB18, OR2S1P, HOMER2P2, HAUS6P2, ARPC4, PML, IGLV2-33, IGKV3D-15, IGLV3-27, CD79A, SNRPF, SSBP4, C19orf53, TAP2, C1QC, BUB3P1, TAP1, VIM, CDCP1, AC087499.5, TRAV27, AHSA1,
OR7E18P, IGHVII-44-2, ACE3P, FAM133A, NTF6G, NTAN1P3, SERBP1P2, STMN3, CTD-2007F2.1, OR4D7P, OR5BD1P, RAB9AP4, RP1-172B20.6, SPRR2G, TRIM60P16, DEFB106A, XPO6P1, GS1-466O4.2, RP11-1072C15.7, OR7G3, XXBAC-BPG118E17.10, RP1-139D8.6, ZNF619P1, CLIC4P3, RP11-412B14.2,
RP11-220H4.2, RP11-449J3.3, MAGEC2, RP11-93O17.1, SNRPEP8, RARRES2P5, RP11-340I6.4, FGFR3P5, CSAG3, OFD1P18Y, RP3-340H11.2, SLC25A51P2, NDUFA5P1, SYMPK, GOLGA6L16P, GOLGA2P2Y, NEFHP1, VSTM1, RP11-568G20.2, BOLA2B, RP11-444B24.2, TEAD4, RP11-56P9.5, SIRPD, IPPKP1,
SEPTIN7P4, RP11-498E11.2, RP11-302F12.2, AC008265.2, RPL27A, FAM231A, ZNRF4, DEFB121, WDR18, NDUFB4P3, SUPT20HL1, PSMB11, TET1P1, HOXD4, MAP7D3, RFPL4AP1, IGKV3D-25, PSMB9, HOXD3, AC008268.2, RP11-318I4.2, PDAP1, HNRNPLP1, MRPL17, PRR13P7
